Organism: Homo sapiens
Source: Enrichr library DisGeNET
Set type: genes associated with a disease
Resource: https://www.disgenet.org

Genes (9):
GAB2, STAT3, SIRT6, FTO, NLRP3, ATN1, MTDH, GRB2, CD36

Gene set: Fatty Liver Disease
